# PHF1 (PHD finger protein 1)

Organism: Homo sapiens
Source: ChEA3 tissue library, retina
Content: genes co-expressed with the factor in samples of this tissue

Co-expressed genes (300):
PIP4P1, BEX2, DUSP8, POU6F1, PPP2R5B, AKAP8L, GABARAPL2, VAMP2, MAPRE3, SDR39U1, SMAP2, DEDD, YPEL3, CDK5R2, DHPS, ENO2, ARL3, CDK20, TSPAN7, CNRIP1, ATP6V0A1, BICRAL, STXBP1, SLC17A7, NOL4L,
KCNIP2, ATP1B2, ZNF385A, BEX5, KIAA1191, BBS4, MXI1, TRAC, NGRN, GNAZ, RNF157, MARCHF9, OR13J1, GNAO1, SELENOK, CDIP1, TMEM59L, ABCG4, IQSEC1, PCBP3, FAM219A, ASB8, CIPC, TLCD3B, ZFR2,
SNAP91, GNG13, DRD2, LINGO1, RTP5, LIN7B, DNAJC27, MADD, ANKRD33, SNRPN, PLEKHB1, NECAP1, SIK3, RTN3, TCEAL2, RAB3A, DNAJB2, FAM120B, TUSC2, SH3GL2, GOLGA1, CLIP3, CAMTA1, YPEL5, COBLL1,
SNCB, USP2, TCEAL5, CORO2B, SMDT1, KAT5, CABLES2, RDH8, CCDC136, TERF2IP, NRXN2, CDKN2D, RTN4RL1, SLC25A4, RERE, CDIPTOSP, TRAJ49, CDS1, MRFAP1L1, RTBDN, TMEM108, UBE2QL1, NCOA1, GBA2, SMIM45,
NRTN, MT3, DNAJC18, FEV, MAP1LC3A, RCVRN, NR1D1, ROGDI, TP53BP2, CBX4, C19orf81, SULT4A1, SNAP25, HIRIP3, PTPRN2, CACNG3, SLC1A4, RAP1GAP, SCAMP5, PRRT1, PTPRA, SUSD4, SAT2, OR13E1P, RUNDC3A,
ABHD10, RIMKLA, AGAP1, WNK2, AMIGO1, DTNBP1, RBM18, NAPB, TAF3, TMCC2, MAP4K1, UNC5A, BPGM, SP2, SYNGR1, GLS2, ARHGAP32, ESPN, CNGA4, EIF4E1B, PPFIA3, AFF2, EVL, SYNJ1, ATP6V1B2,
NGB, PDE4A, ABLIM2, AP3M2, TCEAL6, DIRAS2, SMIM10L2A, DNAJC28, KCNH2, ATP6V0B, RBM23, R3HDM2, ZSCAN18, APBB1, PEA15, FAM222A, TAFA3, MAPK8IP2, RASGRF1, UBQLN2, ENDOV, RETREG3, CPNE6, AFF1, DSCAML1,
SLITRK2, SYT3, ATP5PF, SV2A, ACHE, GSC2, MTATP6P1, PCARE, DOK5, SLC32A1, SAXO5, PACSIN1, BRD3OS, CEP120, WAC, TOB2, HCN1, SUSD6, RAI2, DTX1, DNM1, CAMK1D, CLCNKA, ATP6V1E1, PTPRN,
GET1, MTIF3, SSBP3, ZNF875, DYM, CALY, CTBP2, HPCA, ARHGAP44, EGFL6, STK35, EZH1, ADGRL1, ADIPOR1, SGIP1, MYL4, SPAG8, TUB, BACC1, MAK, CPLX3, RP11-169I9.2, BHLHE41, PIP5K1B, RP11-96L14.7,
SNAPC5, NAT16, TSHZ1, SCRN1, MLLT6, PHYH, RCAN2, AMPH, GPRASP1, MORN5, ADCY5, ZNF467, USP11, OPN1SW, LAMP5, MEF2D, CFAP77, BRSK1, PDE6D, CALB2, VOPP1, SYN1, ASPHD2, FNDC4, DIRAS1,
CHST8, FEM1C, SIN3A, RSPH1, DNAJC6, MXRA7, TTC9B, GABARAPL1, CHST1, CYGB, ATP1A3, CFC1, WASH3P, CLCN6, TMEM138, VDAC1, ENHO, PDZD4, PAIP2B, GRINA, SLC8A2, SEPTIN4, MAP7D2, PPP1R3F, PDZD2,
CHRNA4, DPF3, SYNDIG1L, DEMA1, GPR137B, ARHGEF11, PER1, DRD4, TCP10L, ATF4, CFAP36, SYN2, COX7A1, HPCAL4, PGBD5, FAM117A, PWWP2A, UBAP1, BNIP3L, ANKS1A, GUCA1C, SLC6A1, INAFM1, IK, GPS2
